Organism: Homo sapiens
Source: ChEA3 tissue library, pancreas
Content: genes co-expressed with the factor in samples of this tissue

Co-expressed genes (300):
TSPAN10, IGHVII-30-43, TMEM266, NANOG, LRRC57, TCF23, ZNF665, TRIM73, CRX, ZNF383, C2orf92, CA5A, CFAP97D1, CFAP74, ZBTB8B, AC073065.3, RPS6KA5, MORN3, AP4S1, PPP5D1P, ZNF793, MRPS17P1, C5AR2, ZBTB8A, ZNF891,
CYP4F8, CEACAM22P, FAM227A, SAG, ZNF713, FCAR, ZNF506, FAM221A, CCDC122, CCL16, ADGRD2, DRAXIN, CHST12, OPHN1, ZNF70, BORCS8, NPFFR1, USHBP1, HAMP, HERC2P8, KIF6, GTF2IRD2, RP11-111M22.2, CATSPERG, PDE6A,
SPN, HYKK, DNAAF1, IL12RB1, PLEKHD1, PINLYP, HERC2P5, KCNG4, CRYBB2P1, OR7D2, HINFP, C4orf36, IDO2, RAD51D, SLC35E3, PCDHGA6, PSPN, PIGL, ARSG, GABPB2, ZNF527, MYCBPAP, COLEC12, CCDC30, ZC3H12D,
TMEM116, RP11-307A17.2, AF111168.1, ZNF101, DRC8, CYP1A2, MRNIP, AC004813.1, AL136097.1, C2orf81, SFXN2, SLC2A11, BCAS4, PAAF1, SYNPO2L, KCTD19, NIBAN3, SEPTIN7P2, ODF2L, TAF8, ATP1A4, ASB3, ZNF26, PXMP4, SLC52A1,
GYG2P1, KRT42P, RNFT2, NOPCHAP1, TSEN2, SPATA33, MYLK3, SPRYD4, ZNF814, NUPR1, ABHD1, DMAC2L, TMEM212, C12orf76, SLC25A45, DFFB, TSLIG3C, ZNF8, SCAND2P, ASTN2, NMNAT1, PABIR3, GRM6, USP8, CSPG4P12,
EFHC1, RPAP2, CATSPER2, PRSS40A, EFCAB11, CCDC27, PRSS27, RILPL1, RP11-286N22.8, ZNF791, TMEM192, ACBD7, HELB, MYO15A, AC017081.1, AC017081.3, PCBD2, STRC, ZNF19, HLA-DQA1, GOSR1, RYR3, ZNF37BP, MPV17L, KPNA5,
CFAP69, FRK, GK5, GOLGA2P5, TTC16, FBXW12, RP11-583F2.1, OPA3, SLC24A4, ASPA, SLC26A8, AC156455.2, ADAM32, XKR9, ZNF347, KIAA1328, TMEM45A, ZNF169, FAM228B, DAND5, SLC27A5, YIPF4, ZNF471, SULT1B1, C1orf167,
RP11-153I24.5, GNRHR2, AC110926.4, CICP27, C15orf40, RP11-551L14.4, ACOT11, KLHL33, PLA2G2C, HTN1, DLEU1, SLC1A6, ZNF765, RASEF, GLIPR1L2, YWHAQP5, TNFRSF9, ZNF273, WFDC1, XPNPEP3, RP11-229P13.2, CHRNA7, CACNB4, CASP16P, KIR3DX1,
ADRA1A, CTD-2521M24.4, WDPCP, TRPV3, ZNF385C, SFXN5, GSTO2, WNT9B, ZNF611, NUBPL, SFT2D2, PEX26, ZNF382, CTD-3088G3.8, INPP5B, ZNF557, PEAK1, TMEM182, MTO1, TVP23A, RPLP0P2, HEMK1, ZNF7, CDKL5, XKR5,
ACSF3, INTU, FBXW10, GSG1, LDHAL6CP, SLC13A4, MTRFR, CYSLTR1, ZNF829, ORC4, GPALPP1, TRMT9B, L2HGDH, MORC4, INO80C, ADIPOQ, SIGLEC10, GTF2IP7, METTL21A, NPAP1, TCEANC2, CHRNB4, ZNF716, EPB41L4A, CTC-281F24.3,
RP11-566K19.12, TIMM23B, ARL17A, TBC1D8B, C2CD3, NRDE2, FSIP2, ZNF426, ALOX12P2, MIPOL1, SLC9A4, SRARP, CTCFL, LINC02210, CCDC180, TMC2, GRAMD4P3, CLK3, RNASE10, CLN5, EFCAB6, DUSP18, CFLAR, POU5F2, METTL2B,
RDH16, NADSYN1, FTO, EPPIN, SCAI, FAM241A, LPO, STARD9, OLA1P3, FBXO15, SLC51A, ZNF445, RBM28, TMEM78, RP11-124L9.2, MAPKAPK5, DACT3, ZNF490, CD300LG, DNAH17, BLOC1S6, TSSC2, ADAMTSL3, ASB18, ZNF785

Transcription factor: ZNF556 (zinc finger protein 556)
